Organism: Caenorhabditis elegans
Source: WormEnrichr library GO Molecular Function GeneRIF
Set type: genes linked to the term through PubMed papers that mention both

Genes (24):
air-2, catp-1, catp-6, cdc-42, cgef-1, chin-1, daf-16, dlc-1, dpy-26, dpy-27, dpy-28, dyrb-1, erm-1, mbk-2, mig-15, mrck-1, num-1, pch-2, puf-8, smcl-1, tat-1, ubxn-3, unc-116, wve-1

Gene list: ATPase regulator activity (GO:0060590)
